GO term: positive regulation of apoptotic process involved in development
Species: Drosophila melanogaster
Database: Gene Ontology annotations
Description: Any process that activates or increases the frequency, rate or extent of apoptotic process involved in development.
Identifier: GO:1904747
Synonyms: positive regulation of apoptotic cell death involved in anatomical structure development; positive regulation of apoptotic cell death involved in development of an anatomical structure; positive regulation of apoptotic process involved in anatomical structure development; positive regulation of apoptotic process involved in development of an anatomical structure; positive regulation of apoptotic programmed cell death involved in anatomical structure development; positive regulation of apoptotic programmed cell death involved in development of an anatomical structure
Parent terms: is a positive regulation of apoptotic process; is a positive regulation of developmental process; is a regulation of apoptotic process involved in development
Regulates: positively regulates apoptotic process involved in development
Child terms with annotated genes: positive regulation of nurse cell apoptotic process (5); positive regulation of apoptotic process involved in morphogenesis (2)
Aspect: biological process
Evidence codes: IMP mutant phenotype

Genes annotated directly (2):
- Dark (Death-associated APAF1-related killer): involved in, IMP PMID:10984473
- hid (head involution defective): involved in, IMP PMID:22615583

Further genes annotated to more specific terms (7):
- E2f1 (E2F transcription factor 1)
- Dp (DP transcription factor)
- Pi3K59F (Phosphatidylinositol 3-kinase 59F)
- Dfd (Deformed)
- Abd-B (Abdominal B)
- Atg1 (Autophagy-related 1)
- Atg13 (Autophagy-related 13)
